Organism: Escherichia coli K-12
Source: Gene Ontology annotations
Aspect: molecular function
Evidence codes: IBA biological aspect of ancestor; IDA direct assay; IEA electronic annotation

Genes annotated directly (1):
- cynS (cyanase): enables, IDA PMID:3651424; IEA; IBA

GO term: cyanate hydratase activity
Catalysis of the reaction: cyanate + hydrogencarbonate + 3 H+ = NH4+ + 2 CO2.
Identifier: GO:0008824
Synonyms: cyanase activity; cyanate lyase activity
Parent terms: is a hydro-lyase activity
